Disease: dystonia 23
Species: Rattus norvegicus
Database: Rat Genome Database disease ontology annotations
Description: A focal dystonia characterized by adult-onset cervical dystonia typically in the fourth or fifth decade of life that has material basis in autosomal dominant inheritance of heterozygous mutation in the CACNA1B gene on chromosome 9q34.
Identifier: DOID:0090051
Synonyms: DYT23
Parent terms: is a autosomal dominant disease; is a focal dystonia
Evidence codes: ISO sequence orthology

Genes annotated directly (2):
- Cacna1b (calcium voltage-gated channel subunit alpha1 B): ISO from ClinVar PMID:25741868
- Ciz1 (CDKN1A interacting zinc finger protein 1): ISO from ClinVar PMID:25741868
